Autosomal recessive non-syndromic intellectual disability
Homo sapiens, Orphanet rare diseases and associated genes

Identifier: ORPHA:88616
Parent terms: is a Rare non-syndromic intellectual disability

Associated genes (54):
- AIMP1 (aminoacyl tRNA synthetase complex interacting multifunctional protein 1): disease-causing germline mutation(s) (loss of function), PMID:26173967
- LINS1 (lines homolog 1): disease-causing germline mutation(s), PMID:23773660
- B3GALNT2 (beta-1,3-N-acetylgalactosaminyltransferase 2): disease-causing germline mutation(s), PMID:29273094
- TECR (trans-2,3-enoyl-CoA reductase): disease-causing germline mutation(s), PMID:21212097
- IMPA1 (inositol monophosphatase 1): disease-causing germline mutation(s) (loss of function), PMID:26416544
- EDC3 (enhancer of mRNA decapping 3): disease-causing germline mutation(s), PMID:25701870
- FRRS1L (ferric chelate reductase 1 like): disease-causing germline mutation(s), PMID:28675162
- RSRC1 (arginine and serine rich coiled-coil 1): disease-causing germline mutation(s), PMID:28640246 PMID:29522154
- PRSS12 (serine protease 12): disease-causing germline mutation(s), PMID:12459588
- TUSC3 (tumor suppressor candidate 3): disease-causing germline mutation(s), PMID:21739581
- TTC5 (tetratricopeptide repeat domain 5): disease-causing germline mutation(s) (loss of function), PMID:32439809
- METTL23 (methyltransferase 23, arginine): disease-causing germline mutation(s), PMID:24626631
- NSUN2 (NOP2/Sun RNA methyltransferase 2): disease-causing germline mutation(s), PMID:22541559 PMID:22541562
- ABCA2 (ATP binding cassette subfamily A member 2): disease-causing germline mutation(s), PMID:29302074
- CLIP1 (CAP-Gly domain containing linker protein 1): disease-causing germline mutation(s) (loss of function), PMID:24569606
- IQSEC1 (IQ motif and Sec7 domain ArfGEF 1): disease-causing germline mutation(s), PMID:31607425
- CRADD (CARD and death domain containing adaptor protein): disease-causing germline mutation(s), PMID:22279524
- MBOAT7 (membrane bound acylglycerophosphatidylinositol O-acyltransferase MBOAT7): disease-causing germline mutation(s) (loss of function), PMID:27616480
- TRAPPC9 (trafficking protein particle complex subunit 9): disease-causing germline mutation(s) (loss of function), PMID:20004765 PMID:20004763 PMID:20004765
- MED25 (mediator complex subunit 25): disease-causing germline mutation(s), PMID:25527630
- CHKA (choline kinase alpha): disease-causing germline mutation(s), PMID:35202461
- EZR (ezrin): disease-causing germline mutation(s) (loss of function), PMID:25504542
- FMN2 (formin 2): disease-causing germline mutation(s), PMID:25480035
- MED23 (mediator complex subunit 23): disease-causing germline mutation(s), PMID:21868677
- LMAN2L (lectin, mannose binding 2 like): disease-causing germline mutation(s), PMID:26566883
- CRBN (cereblon): disease-causing germline mutation(s), PMID:15557513
- GRIK2 (glutamate ionotropic receptor kainate type subunit 2): disease-causing germline mutation(s) (loss of function), PMID:17847003
- PGAP1 (post-GPI attachment to proteins inositol deacylase 1): disease-causing germline mutation(s) (loss of function), PMID:24784135
- CC2D1A (coiled-coil and C2 domain containing 1A): disease-causing germline mutation(s), PMID:16033914
- NDST1 (N-deacetylase and N-sulfotransferase 1): disease-causing germline mutation(s), PMID:25125150
- UBE4A (ubiquitination factor E4A): disease-causing germline mutation(s) (loss of function), PMID:33420346
- GRIA1 (glutamate ionotropic receptor AMPA type subunit 1): disease-causing germline mutation(s), PMID:35675825
- FBXO31 (F-box protein 31): disease-causing germline mutation(s) (loss of function), PMID:24623383
- NAA20 (N-alpha-acetyltransferase 20, NatB catalytic subunit): disease-causing germline mutation(s) (loss of function), PMID:34230638
- PIGC (phosphatidylinositol glycan anchor biosynthesis class C): disease-causing germline mutation(s), PMID:27694521
- NCDN (neurochondrin): disease-causing germline mutation(s), PMID:33711248
- HNMT (histamine N-methyltransferase): disease-causing germline mutation(s), PMID:26206890
- ALKBH8 (alkB homolog 8, tRNA methyltransferase): disease-causing germline mutation(s) (loss of function), PMID:31079898
- GRM7 (glutamate metabotropic receptor 7): disease-causing germline mutation(s), PMID:27435318
- KDM5B (lysine demethylase 5B): disease-causing germline mutation(s), PMID:29276005
- CEP104 (centrosomal protein 104): disease-causing germline mutation(s), PMID:35359234
- SARS1 (seryl-tRNA synthetase 1): disease-causing germline mutation(s), PMID:28236339
- TNIK (TRAF2 and NCK interacting kinase): disease-causing germline mutation(s) (loss of function), PMID:27106596
- SLC45A1 (solute carrier family 45 member 1): disease-causing germline mutation(s), PMID:28434495
- FERRY3 (FERRY endosomal RAB5 effector complex subunit 3): disease-causing germline mutation(s), PMID:27311568
- DCPS (decapping enzyme, scavenger): disease-causing germline mutation(s), PMID:25701870
- TPR (translocated promoter region, nuclear basket protein): disease-causing germline mutation(s), PMID:34494102
- WASHC4 (WASH complex subunit 4): disease-causing germline mutation(s), PMID:21498477
- NEMF (nuclear export mediator factor): disease-causing germline mutation(s), PMID:32934225
- MAN1B1 (mannosidase alpha class 1B member 1): disease-causing germline mutation(s), PMID:21763484
- EEF1B2 (eukaryotic translation elongation factor 1 beta 2): disease-causing germline mutation(s), PMID:35015920
- ZC3H14 (zinc finger CCCH-type containing 14): disease-causing germline mutation(s), PMID:21734151
- GEMIN5 (gem nuclear organelle associated protein 5): disease-causing germline mutation(s) (loss of function), PMID:33963192
- GRIN1 (glutamate ionotropic receptor NMDA type subunit 1): disease-causing germline mutation(s), PMID:28051072
